Organism: Homo sapiens
Source: GeneSigDB
Tissue: Lung
Study organism: Human
Platform: Custom cDNA Array
Source paper: PMID 14500366, table11

Genes (65):
EIF1AY DAPK1 ME1 FSTL3 JAG1 ETS2 NPTX1 MYH9 VAMP8 CTSB NPAS2 DUSP1 GNGT1 BDNF ANPEP SAT1 LMO7 WBP2 NRG1 TXN ENPEP CPLX2 TGFB1I1 TM4SF4 TRAM1
CCND3 SCD DBI INHBB TGFB2 TAGLN CDH2 ITGB5 SNRNP200 RARRES1 BASP1 ABCG2 TGM2 LMO4 CA12 AIP ADM CSRP1 THBD PTGR1 NR0B1 NAMPT SDHB SPINT2 VCL
TPM1 TEK ATP5PD LPAR1 SPARC IGFBP7 HPCAL1 PSMB6 CTSL CD44 PEA15 S100P ZYX GCLC PERP

Signature: Lung_Agathanggelou03_66genes
Table 1. Genes differentially expressed by RASSF1A in NSCLC cell line A549 Microarray data obtained using A549 clones V18 (control) and C5 (RASSF1A).
